Gene list: Coxsackievirus A22 vp3
Species: Homo sapiens
Database: Enrichr library Virus-Host PPI P-HIPSTer 2020
Set type: human proteins that interact, or are predicted to interact, with a virus or viral protein
Resource: http://phipster.org/

Genes (35):
- ATP1B1 (ATPase Na+/K+ transporting subunit beta 1)
- BRCA1 (BRCA1 DNA repair associated)
- C4BPB (complement component 4 binding protein beta)
- CD46 (CD46 molecule)
- CD55 (CD55 molecule (Cromer blood group))
- CD8A (CD8 subunit alpha)
- CFH (complement factor H)
- CFHR1 (complement factor H related 1)
- CFHR2 (complement factor H related 2)
- CFHR3 (complement factor H related 3)
- CFHR4 (complement factor H related 4)
- CFHR5 (complement factor H related 5)
- CSMD1 (CUB and Sushi multiple domains 1)
- CSMD2 (CUB and Sushi multiple domains 2)
- CSNK2A1 (casein kinase 2 alpha 1)
- EP300 (EP300 lysine acetyltransferase)
- FBLN7 (fibulin 7)
- FN1 (fibronectin 1)
- GABBR1 (gamma-aminobutyric acid type B receptor subunit 1)
- GRB2 (growth factor receptor bound protein 2)
- ICAM1 (intercellular adhesion molecule 1)
- NPM1 (nucleophosmin 1)
- SELP (selectin P)
- SFN (stratifin)
- SRC (SRC proto-oncogene, non-receptor tyrosine kinase)
- STAT1 (signal transducer and activator of transcription 1)
- STAT3 (signal transducer and activator of transcription 3)
- SVEP1 (sushi, von Willebrand factor type A, EGF and pentraxin domain containing 1)
- VCAM1 (vascular cell adhesion molecule 1)
- YWHAB (tyrosine 3-monooxygenase/tryptophan 5-monooxygenase activation protein beta)
- YWHAE (tyrosine 3-monooxygenase/tryptophan 5-monooxygenase activation protein epsilon)
- YWHAG (tyrosine 3-monooxygenase/tryptophan 5-monooxygenase activation protein gamma)
- YWHAH (tyrosine 3-monooxygenase/tryptophan 5-monooxygenase activation protein eta)
- YWHAQ (tyrosine 3-monooxygenase/tryptophan 5-monooxygenase activation protein theta)
- YWHAZ (tyrosine 3-monooxygenase/tryptophan 5-monooxygenase activation protein zeta)
